microRNA set: GO0032735 positive regulation of interleukin 12 production
Species: Mus musculus
Database: miEAA, miRWalk GO mature

microRNAs (7):
mmu-let-7e-5p, mmu-miR-146a-5p, mmu-let-7e, mmu-miR-22-3p, mmu-miR-124-3p, mmu-miR-1a-3p, mmu-miR-425-5p
